focal nonepidermolytic palmoplantar keratoderma 2
Rattus norvegicus, Alliance of Genome Resources disease annotations

A focal nonepidermolytic palmoplantar keratoderma that has material basis in heterozygous mutation in the TRPV3 gene on chromosome 17p13.2.

Identifier: DOID:0111711
Synonyms: FNEPPK2
Parent terms: is a autosomal dominant disease; is a focal nonepidermolytic palmoplantar keratoderma
Evidence codes: IEA electronic annotation

Associated genes (1):
- Trpv3 (transient receptor potential cation channel, subfamily V, member 3): implicated via orthology, IEA based on TRPV3 (Hsa)
